microRNA set: galactolipase activity (GO:0047714)
Species: Homo sapiens
Database: miEAA, GO Annotations indirect mature

microRNAs (2):
hsa-miR-148b-3p, hsa-miR-335-5p
